Organism: Xenopus laevis
Source: Gene Ontology annotations
Aspect: biological process
Evidence codes: IEA electronic annotation; ISS sequence or structural similarity

Genes annotated directly (2):
- cxcl12.L (C-X-C motif chemokine ligand 12 L homeolog): acts upstream of or within, ISS
- itgb1bp1.S: acts upstream of or within, IEA

GO term: integrin activation
The aggregation, arrangement and bonding together of an integrin, a heterodimeric adhesion receptor formed by the non-covalent association of particular alpha and beta subunits, that lead to the increased affinity of the integrin for its extracellular ligands.
Identifier: GO:0033622
Synonyms: integrin complex activation; integrin complex assembly
Parent terms: is a protein-containing complex assembly
